Organism: Gallus gallus
Source: Gene Ontology annotations
Aspect: biological process
Evidence codes: IEA electronic annotation; ISS sequence or structural similarity

Genes annotated directly (2):
- AQP1 (aquaporin 1): involved in, IEA
- CAPN3 (calpain 3): involved in, IEA; ISS

Further genes annotated to more specific terms (1):
- TRPV4 (transient receptor potential cation channel subfamily V member 4)

GO term: cellular response to salt stress
Any process that results in a change in state or activity of a cell (in terms of movement, secretion, enzyme production, gene expression, etc.) as a result of a stimulus indicating an increase or decrease in the concentration of salt (particularly but not exclusively sodium and chloride ions) in the environment.
Identifier: GO:0071472
Synonyms: cellular response to ionic osmotic stress; cellular salinity response
Parent terms: is a response to salt stress; is a cellular response to osmotic stress
Child terms with annotated genes: cellular hypotonic salinity response (1)
